Gene set: regulation of lipopolysaccharide-mediated signaling pathway
Species: Homo sapiens
Database: Harmonizome dataset GO Biological Process Annotations 2015
Description: Any process that modulates the frequency, rate or extent of signaling in response to detection of lipopolysaccharide. (Gene Ontology, GO_0031664)
Link: http://amigo.geneontology.org/amigo/term/GO:0031664
Set type: biological process

Genes (19):
- ACOD1 (aconitate decarboxylase 1)
- CACTIN (cactin, spliceosome C complex subunit)
- CD180 (CD180 molecule)
- CD55 (CD55 molecule (Cromer blood group))
- DEFB114 (defensin beta 114)
- LTF (lactotransferrin)
- LY86 (lymphocyte antigen 86)
- LY96 (lymphocyte antigen 96)
- MIF (macrophage migration inhibitory factor)
- NFKBIL1 (NFKB inhibitor like 1)
- PRDM1 (PR/SET domain 1)
- PRKCA (protein kinase C alpha)
- SASH1 (SAM and SH3 domain containing 1)
- SIGIRR (single Ig and TIR domain containing)
- TNFAIP3 (TNF alpha induced protein 3)
- TRAF6 (TNF receptor associated factor 6)
- TRIB1 (tribbles pseudokinase 1)
- TRIM5 (tripartite motif containing 5)
- TUT4 (terminal uridylyl transferase 4)
